Kinase: MAPK9 (mitogen-activated protein kinase 9)
Species: Homo sapiens
Database: KEA3, ARCHS4.coexp library
Content: genes co-expressed with the kinase across public RNA-seq samples

Co-expressed genes (300):
AACS, ACTG1P4, ADAM22, ADCY9, ADGRB3, ADGRL3, AGAP1, AK5, AKAP11, AKAP6, AKT3, ANK2, APC, ARFGEF2, ARGFX, ARGFXP1, ARHGAP21, ARHGAP35, ARHGAP5, ARHGEF12, ARHGEF9, ARPP19, ARPP21, ATP5MC3, ATP7B,
ATP8A1, ATP9A, ATRNL1, B4GALNT1, BIRC6, BLCAP, BLOC1S6, BLTP1, BLTP3A, BTBD8, CADM2, CALM1, CAMSAP2, CANX, CCNL1, CD6, CDC5L, CDK14, CDK6, CENPB, CHL1, CHML, CIT, CLASP2, CLTC,
CNTN1, COA5, CPSF1P1, CREG2, CSRNP3, CTC1, CTNNA2, CYP27B1, DACT3, DCLK1, DDB1, DDX19A, DDX6, DGKB, DGKI, DIRAS2, DLG2, DNAJC6, DOCK1, DOK6, DPP9, DPPA4, DST, DYNC1H1, ECPAS,
EIF4A1, EIF4A2, EIF4B, EIF4BP7, EIF4HP1, EML2, ERBIN, ERC2, EXOC6B, FAM169A, FAT1, FAT3, FCGR2A, FEM1B, FKRP, FRMPD4, FRYL, FUT9, GABRA4, GGA1, GLI1, GMFB, GNAL, GPM6A, GPR158,
GRIN2A, GRIN2B, GRM5, GSR, GUCY1A2, GXYLT1P3, H1-2, H1-4, H2AC11, H2AC12, H2AC13, H2AC19, H2AC21, H2AC25, H2AC4, H2AC8, H2BC10, H2BC11, H2BC17, H2BC18, H2BC27P, H2BC3, H2BC4, H2BC5, H2BC7,
H2BC8, H3C1, H3C12, H3C13, H3C14, H3C15, H3C3, H3C8, H3P4, H4C11, H4C13, H4C14, H4C15, H4C2, H4C4, H4C5, H4C8, HDLBP, HECTD1, HERC1, HES7, HINT3, HPCAL4, KALRN, KCNA2,
KCNMA1, KCNMB4, KCNS2, KIAA0586, KIAA1549L, KIF1B, KIF3B, KIF5B, KIF5C, KIN, KTN1, LIFR, LMBRD2, LONRF2, LRP1B, LRP3, MACF1, MAN1A2, MAP1A, MAP2, MAPK8IP1, MGA, MIB1, MPRIP, MTCL3,
MTURN, MYCBP2, MYO5A, NALCN, NAPB, NCKAP1, NCS1, NDUFS1, NDUFS7, NEDD8-MDP1, NME1-NME2, NOP14, NOP56, NPM1P27, NRSN1, NSD2, NSFP1, NSG2, NUCKS1, NUFIP2, NXPE1, NXPE4, OPA1, OSBPL10, PAFAH1B1,
PAK3, PANK3, PGPEP1, PIP4K2B, PJA2, PLCB1, PLCD4, PLCG2, PLEKHJ1, PLLP, PNMA2, POLR3A, PPEF2, PPFIA2, PREPL, PRKAR1A, PSD3, PTPN11, PTPRS, RAB12, RAB3C, RAB6B, RAP2A, RAPGEF4, RAPGEF5,
RASSF8, RGS8, RIF1, RIMBP3, RIMS1, RLIM, RNF169, ROCK2, RPL21P75, RPL36A-HNRNPH2, RPL7L1, RPS10-NUDT3, RPSAP36, RUFY3, RYR2, S1PR3, SACS, SBF1, SCAND3, SCN2A, SCN8A, SCRN1, SETD7, SHC3, SIAE,
SLC1A2, SLC26A2, SLC2A13, SLC4A10, SLC4A8, SLC8A1, SLC9A7, SLK, SMG1P1, SNX32, SPAG9, SPRED1, SPTAN1, SPTBN1, SPTBN2, SULT1B1, SUMO2P1, SV2B, SYNE1, SYT11, SYT16, TAF1D, TAOK1, TEX2, TLN2,
TMEM107, TMEM178B, TMOD2, TNPO1, TRIM2, TRIO, TRIP12, UBE2SP1, UBE3C, UGGT1, UHMK1, UNC13C, USP22, VPS13D, WDFY3, WDR31, WDR74, YBX1, YWHAG, ZFYVE9, ZNF302, ZNF354B, ZNF483, ZNF638, ZNF75A
